menF KO iModulon
Escherichia coli K-12 MG1655, iModulonDB, dataset precise815

Category: Metal Homeostasis
Method: independent component analysis of an RNA expression compendium
Expression variance explained: 0.08%

Member genes:
- entC (b0593): isochorismate synthase EntC [Coenzyme transport and metabolism]
- menC (b2261): o-succinylbenzoate synthase [Coenzyme transport and metabolism]
- menB (b2262): 1,4-dihydroxy-2-naphthoyl-CoA synthase [Coenzyme transport and metabolism]
- menH (b2263): 2-succinyl-6-hydroxy-2,4-cyclohexadiene-1-carboxylate synthase [Coenzyme transport and metabolism]
- menD (b2264): 2-succinyl-5-enolpyruvyl-6-hydroxy-3-cyclohexene-1-carboxylate synthase [Coenzyme transport and metabolism]
- menF (b2265): isochorismate synthase MenF [Coenzyme transport and metabolism]
